Disease: pancreatic cancer
Species: Saccharomyces cerevisiae S288C
Database: Alliance of Genome Resources disease annotations
Description: An endocrine gland cancer located in the pancreas.
Identifier: DOID:1793
Synonyms: cancer of pancreas; cancer of the pancreas; malignant neoplasm of body of pancreas; malignant neoplasm of head of pancreas; malignant neoplasm of tail of pancreas; pancreas cancer
Parent terms: is a endocrine gland cancer; is a Pancreatic Neoplasms
Child terms with annotated genes: malignant exocrine pancreas neoplasm (34); pancreatic endocrine carcinoma (3); islet cell tumor (5); non-functioning pancreatic endocrine tumor (1)
Evidence codes: IEA electronic annotation; ISS sequence or structural similarity

Associated genes (53):
- ALD5 (aldehyde dehydrogenase (NAD(P)(+)) ALD5): implicated via orthology, IEA based on ALDH2 (Hsa) | marker via orthology, IEA based on ALDH1A1 (Hsa)
- TOR2 (phosphatidylinositol kinase-related protein kinase TOR2): implicated via orthology, IEA based on Mtor (Rno)
- PRP45 (mRNA splicing protein PRP45): implicated via orthology, IEA based on SNW1 (Hsa)
- CYC1 (cytochrome c isoform 1): implicated via orthology, IEA based on CYCS (Hsa)
- SFA1 (bifunctional alcohol dehydrogenase/S-(hydroxymethyl)glutathione dehydrogenase): implicated via orthology, IEA based on ADH1C (Hsa)
- MHT1 (S-adenosylmethionine-homocysteine S-methyltransferase MHT1): implicated via orthology, IEA based on MTR (Hsa)
- ARC40 (Arc40p): implicated via orthology, IEA based on ARPC1A (Hsa)
- RNR4 (ribonucleotide-diphosphate reductase subunit RNR4): implicated via orthology, IEA based on RRM2 (Hsa)
- CDC42 (Rho family GTPase CDC42): marker via orthology, IEA based on CDC42 (Hsa)
- HRD3 (ubiquitin ligase complex subunit HRD3): implicated via orthology, IEA based on SEL1L (Hsa)
- ALD4 (aldehyde dehydrogenase (NADP(+)) ALD4): marker via orthology, IEA based on ALDH1A1 (Hsa) | implicated via orthology, IEA based on ALDH2 (Hsa)
- RAD57 (putative DNA-dependent ATPase RAD57): implicated via orthology, IEA based on XRCC3 (Hsa)
- CAK1 (cyclin-dependent protein kinase-activating kinase CAK1): marker via orthology, IEA based on CDK4 (Hsa), Cdk4 (Rno)
- HSH49 (U2 snRNP complex subunit HSH49): marker via orthology, IEA based on SF3B4 (Hsa)
- NAP1 (histone chaperone NAP1): implicated via orthology, IEA based on NAP1L1 (Hsa)
- POL4 (DNA-directed DNA polymerase IV): implicated via orthology, IEA based on POLB (Hsa)
- MEC1 (protein kinase MEC1): implicated via orthology, IEA based on ATR (Hsa)
- CRM1 (exportin CRM1): marker via orthology, IEA based on XPO1 (Hsa)
- YCF1 (ATP-binding cassette glutathione S-conjugate transporter YCF1): marker via orthology, IEA based on ABCC3 (Hsa); IEA based on ABCC2 (Hsa)
- PAF1 (Paf1p): implicated, ISS based on PAF1 (Hsa) PMID:29023102
- SCH9 (serine/threonine protein kinase SCH9): marker via orthology, IEA based on AKT1 (Hsa) | implicated via orthology, IEA based on AKT1 (Hsa)
- RAD51 (recombinase RAD51): marker via orthology, IEA based on Rad51 (Rno)
- TEL1 (DNA-binding protein kinase TEL1): implicated via orthology, IEA based on ATM (Hsa) | marker via orthology, IEA based on ATM (Hsa)
- DAS2 (putative uridine kinase DAS2): marker via orthology, IEA based on UCK2 (Hsa)
- MET13 (methylenetetrahydrofolate reductase (NAD(P)H) MET13): implicated via orthology, IEA based on MTHFR (Hsa)
- DNL4 (DNA ligase (ATP) DNL4): implicated via orthology, IEA based on LIG4 (Hsa)
- CYC7 (cytochrome c isoform 2): implicated via orthology, IEA based on CYCS (Hsa)
- CTT1 (catalase T): marker via orthology, IEA based on CAT (Hsa)
- RAD10 (DNA repair protein RAD10): implicated via orthology, IEA based on ERCC1 (Hsa)
- MEU1 (S-methyl-5-thioadenosine phosphorylase): marker via orthology, IEA based on MTAP (Hsa)
- RNR2 (ribonucleotide-diphosphate reductase subunit RNR2): implicated via orthology, IEA based on RRM2 (Hsa)
- RAD1 (ssDNA endodeoxyribonuclease RAD1): implicated via orthology, IEA based on ERCC4 (Hsa)
- GLT1 (glutamate synthase (NADH)): marker via orthology, IEA based on DPYD (Hsa) | implicated via orthology, IEA based on DPYD (Hsa)
- MGT1 (methylated-DNA--protein-cysteine methyltransferase): marker via orthology, IEA based on MGMT (Hsa)
- TOR1 (phosphatidylinositol kinase-related protein kinase TOR1): implicated via orthology, IEA based on Mtor (Rno)
- RAD4 (Rad4p): implicated via orthology, IEA based on XPC (Hsa)
- SRV2 (adenylate cyclase-binding protein): marker via orthology, IEA based on CAP1 (Hsa)
- CHK1 (serine/threonine protein kinase CHK1): implicated via orthology, IEA based on CHEK1 (Hsa)
- NUF2 (kinetochore-associated Ndc80 complex subunit NUF2): marker via orthology, IEA based on NUF2 (Hsa)
- OGG1 (8-oxoguanine glycosylase OGG1): implicated via orthology, IEA based on OGG1 (Hsa)
- MAD3 (Mad3p): marker via orthology, IEA based on BUB1B (Hsa)
- ALD3 (aldehyde dehydrogenase (NAD(+)) ALD3): implicated via orthology, IEA based on ALDH2 (Hsa) | marker via orthology, IEA based on ALDH1A1 (Hsa)
- RAD54 (DNA-dependent ATPase RAD54): implicated via orthology, IEA based on RAD54L (Hsa)
- RAD3 (TFIIH/NER complex ATP-dependent 5'-3' DNA helicase subunit RAD3): implicated via orthology, IEA based on ERCC2 (Hsa)
- FAL1 (ATP-dependent RNA helicase FAL1): marker via orthology, IEA based on EIF4A3 (Hsa)
- ALD2 (aldehyde dehydrogenase (NAD(+)) ALD2): implicated via orthology, IEA based on ALDH2 (Hsa) | marker via orthology, IEA based on ALDH1A1 (Hsa)
- SOD2 (superoxide dismutase SOD2): implicated via orthology, IEA based on SOD2 (Hsa) | marker via orthology, IEA based on SOD2 (Hsa)
- YOR1 (ATP-binding cassette transporter YOR1): marker via orthology, IEA based on ABCC5 (Hsa)
- CTA1 (catalase A): marker via orthology, IEA based on CAT (Hsa)
- ALD6 (aldehyde dehydrogenase (NADP(+)) ALD6): implicated via orthology, IEA based on ALDH2 (Hsa) | marker via orthology, IEA based on ALDH1A1 (Hsa)
- SOD1 (superoxide dismutase SOD1): marker via orthology, IEA based on SOD1 (Hsa)
- MET12 (methylenetetrahydrofolate reductase (NAD(P)H) MET12): implicated via orthology, IEA based on MTHFR (Hsa)
- RPD3 (histone deacetylase RPD3): marker via orthology, IEA based on HDAC1 (Hsa)

Further genes annotated to more specific terms (33):
- AAD10 (putative aryl-alcohol dehydrogenase)
- AAD14 (putative aryl-alcohol dehydrogenase)
- AAD3 (putative aryl-alcohol dehydrogenase)
- AAD4 (putative aryl-alcohol dehydrogenase)
- AAT2 (aspartate transaminase AAT2)
- FUS3 (mitogen-activated serine/threonine-protein kinase FUS3)
- GTT2 (glutathione transferase GTT2)
- HOG1 (mitogen-activated protein kinase HOG1)
- HYP2 (translation elongation factor eIF-5A)
- JHD1
- KEX2 (kexin KEX2)
- KSS1 (mitogen-activated serine/threonine-protein kinase KSS1)
- MCM7 (DNA replication licensing factor MCM7)
- MLH2 (mismatch repair protein MLH2)
- NOP13 (Nop13p)
- NSR1 (Nsr1p)
- PBS2 (mitogen-activated protein kinase kinase PBS2)
- PRY1 (sterol-binding protein)
- PRY2 (sterol-binding protein)
- PTP1 (tyrosine protein phosphatase PTP1)
- PTP3 (tyrosine protein phosphatase PTP3)
- RAS1 (Ras family GTPase RAS1)
- RAS2 (Ras family GTPase RAS2)
- SPO14 (phospholipase D)
- SSA1 (Hsp70 family ATPase SSA1)
- SSA2 (Hsp70 family chaperone SSA2)
- SSA3 (Hsp70 family ATPase SSA3)
- SSA4 (Hsp70 family chaperone SSA4)
- STE7 (mitogen-activated protein kinase kinase STE7)
- UTP10 (snoRNA-binding rRNA-processing protein UTP10)
- VPS73 (putative sugar transporter)
- VVS1 (Vvs1p)
- YNK1 (nucleoside diphosphate kinase)
